Organism: Homo sapiens
Source: DGIdb

Targets (4):
- HTR2C (5-hydroxytryptamine receptor 2C): agonist; GuideToPharmacology
- HTR2A (5-hydroxytryptamine receptor 2A): agonist; GuideToPharmacology
- HTR2B (5-hydroxytryptamine receptor 2B): agonist; GuideToPharmacology
- HTR7 (5-hydroxytryptamine receptor 7): agonist; GuideToPharmacology

Compound: (+)-LSD
